Organism: Homo sapiens
Source: Orphanet rare diseases and associated genes

Associated genes (1):
- HMBS (hydroxymethylbilane synthase): disease-causing germline mutation(s), PMID:20301372

Disease: Acute intermittent porphyria
A form of acute hepatic porphyria characterized by the occurrence of neurovisceral attacks without cutaneous symptoms.
Identifier: ORPHA:79276
Parent terms: is a Acute hepatic porphyria
